# chorioretinitis

Organism: Rattus norvegicus
Source: Alliance of Genome Resources disease annotations
Evidence codes: IEA electronic annotation

Inflammation of the choroid in which the sensory retina becomes edematous and opaque. The inflammatory cells and exudate may burst through the sensory retina to cloud the vitreous body.

Associated genes (3):
- Col2a1 (collagen type II alpha 1 chain): implicated via orthology, IEA based on COL2A1 (Hsa)
- Il10 (interleukin 10): implicated via orthology, IEA based on IL10 (Hsa)
- Il6 (interleukin 6): implicated via orthology, IEA based on IL6 (Hsa)

Further genes annotated to more specific terms (12):
- H2-m10.6l (histocompatibility 2, M region locus 10.6 like)
- RT1-A1 (RT1 class Ia, locus A1)
- RT1-CE14 (RT1 class I, locus CE14)
- RT1-S3 (RT1 class Ib, locus S3)
- RT1-CE11 (RT1 class I, locus CE11)
- RT1-M2 (RT1 class Ib, locus M2)
- RT1-A2 (RT1 class Ia, locus A2)
- RT1-CE1 (RT1 class I, locus1)
- RT1-M10-ps4 (RT1 class I, locus M10, pseudogene 4)
- RT1-CE16 (RT1 class I, locus CE16)
- Il2 (interleukin 2)
- RT1-CE2 (RT1 class I, locus CE2)

Identifier: DOID:8886
Synonyms: Chorioretinitides; Choroidoretinitis; Retinochoroiditis
Parent terms: is a choroiditis; is a retinitis
Child terms with annotated genes: birdshot chorioretinopathy (12)
